GO term: collagen metabolic process
Species: Gallus gallus
Database: Gene Ontology annotations
Description: The chemical reactions and pathways involving collagen, any of a group of fibrous proteins of very high tensile strength that form the main component of connective tissue in animals. Collagen is highly enriched in glycine (some regions are 33% glycine) and proline, occurring predominantly as 3-hydroxyproline (about 20%).
Identifier: GO:0032963
Synonyms: collagen metabolism
Parent terms: is a metabolic process
Child terms with annotated genes: collagen catabolic process (17); collagen biosynthetic process (8)
Aspect: biological process
Evidence codes: IBA biological aspect of ancestor; IDA direct assay; IEA electronic annotation; ISS sequence or structural similarity

Genes annotated directly (4):
- HIF1A (hypoxia inducible factor 1 alpha subunit): involved in, IEA
- P3H1 (prolyl 3-hydroxylase 1): acts upstream of or within, IDA PMID:15044469 | involved in, IEA; IBA
- P3H2 (prolyl 3-hydroxylase 2): involved in, IEA; IBA; ISS; ISS PMID:21757687
- P3H3 (prolyl 3-hydroxylase 3): involved in, IEA; IBA

Further genes annotated to more specific terms (24):
- MMP1 (matrix metallopeptidase 1)
- MMP24 (matrix metallopeptidase 24)
- P3H4 (prolyl 3-hydroxylase family member 4 (inactive))
- TMEM131 (transmembrane protein 131)
- CTSB (cathepsin B)
- COL1A1 (collagen type I alpha 1 chain)
- MMP11 (matrix metallopeptidase 11)
- MMP23A (matrix metallopeptidase 23A (pseudogene))
- MMP28 (matrix metallopeptidase 28)
- MMP17 (matrix metallopeptidase 17)
- MMP7 (matrix metallopeptidase 7)
- TRAPPC8 (trafficking protein particle complex 8)
- MMP10 (matrix metallopeptidase 10)
- MMP15 (matrix metallopeptidase 15)
- MMP2 (matrix metallopeptidase 2)
- PLOD2 (procollagen-lysine,2-oxoglutarate 5-dioxygenase 2)
- A0A8V0Y120
- COL5A1 (collagen type V alpha 1 chain)
- MMP27 (matrix metallopeptidase 1)
- MMP13 (matrix metallopeptidase 13)
- MRC2 (mannose receptor C-type 2)
- PLOD1 (procollagen-lysine, 2-oxoglutarate 5-dioxygenase 1)
- MMP16 (matrix metallopeptidase 16)
- MMP9 (matrix metallopeptidase 9)
